membrane to membrane docking (GO:0022614)
Homo sapiens, miEAA, GO Annotations indirect mature

microRNAs (261):
hsa-let-7b-5p, hsa-miR-1180-3p, hsa-miR-122-5p, hsa-miR-1226-5p, hsa-miR-1237-5p, hsa-miR-124-3p, hsa-miR-1247-3p, hsa-miR-1255a, hsa-miR-1255b-5p, hsa-miR-1256, hsa-miR-1257, hsa-miR-126-3p, hsa-miR-1273h-3p, hsa-miR-1277-5p, hsa-miR-130a-5p, hsa-miR-1321, hsa-miR-133a-3p, hsa-miR-1343-5p, hsa-miR-135a-5p, hsa-miR-136-5p, hsa-miR-141-5p, hsa-miR-144-3p, hsa-miR-144-5p, hsa-miR-145-5p, hsa-miR-1468-3p,
hsa-miR-146a-5p, hsa-miR-148a-3p, hsa-miR-148b-3p, hsa-miR-149-5p, hsa-miR-155-5p, hsa-miR-15a-3p, hsa-miR-17-3p, hsa-miR-17-5p, hsa-miR-181a-5p, hsa-miR-181b-5p, hsa-miR-181c-5p, hsa-miR-181d-5p, hsa-miR-1827, hsa-miR-183-5p, hsa-miR-184, hsa-miR-186-5p, hsa-miR-18a-5p, hsa-miR-190a-3p, hsa-miR-1910-3p, hsa-miR-1914-3p, hsa-miR-1915-3p, hsa-miR-192-5p, hsa-miR-200a-3p, hsa-miR-200b-3p, hsa-miR-200c-3p,
hsa-miR-204-5p, hsa-miR-205-5p, hsa-miR-21-5p, hsa-miR-211-3p, hsa-miR-2115-5p, hsa-miR-2116-5p, hsa-miR-215-5p, hsa-miR-219b-3p, hsa-miR-22-5p, hsa-miR-221-3p, hsa-miR-222-3p, hsa-miR-23a-3p, hsa-miR-23b-3p, hsa-miR-23c, hsa-miR-2467-3p, hsa-miR-2467-5p, hsa-miR-25-3p, hsa-miR-296-3p, hsa-miR-300, hsa-miR-302f, hsa-miR-30b-3p, hsa-miR-31-5p, hsa-miR-3126-5p, hsa-miR-3127-5p, hsa-miR-3144-5p,
hsa-miR-3145-5p, hsa-miR-3148, hsa-miR-3151-5p, hsa-miR-3165, hsa-miR-3175, hsa-miR-3183, hsa-miR-3185, hsa-miR-3186-3p, hsa-miR-3188, hsa-miR-3191-3p, hsa-miR-32-5p, hsa-miR-324-3p, hsa-miR-328-3p, hsa-miR-329-3p, hsa-miR-335-5p, hsa-miR-338-3p, hsa-miR-340-5p, hsa-miR-345-3p, hsa-miR-3612, hsa-miR-362-3p, hsa-miR-3622b-5p, hsa-miR-363-5p, hsa-miR-3660, hsa-miR-3677-5p, hsa-miR-3678-3p,
hsa-miR-3688-3p, hsa-miR-3689d, hsa-miR-3691-3p, hsa-miR-3691-5p, hsa-miR-377-5p, hsa-miR-3929, hsa-miR-3941, hsa-miR-3975, hsa-miR-4252, hsa-miR-4257, hsa-miR-4262, hsa-miR-4268, hsa-miR-4270, hsa-miR-4294, hsa-miR-4300, hsa-miR-4424, hsa-miR-4433a-3p, hsa-miR-4433b-3p, hsa-miR-4435, hsa-miR-4441, hsa-miR-4447, hsa-miR-4448, hsa-miR-4472, hsa-miR-4478, hsa-miR-4488,
hsa-miR-4489, hsa-miR-4510, hsa-miR-4524a-3p, hsa-miR-4526, hsa-miR-4529-5p, hsa-miR-4530, hsa-miR-4534, hsa-miR-4536-5p, hsa-miR-455-3p, hsa-miR-4633-3p, hsa-miR-4643, hsa-miR-4649-3p, hsa-miR-4652-5p, hsa-miR-466, hsa-miR-4662a-5p, hsa-miR-4677-5p, hsa-miR-4683, hsa-miR-4697-5p, hsa-miR-4716-3p, hsa-miR-4722-5p, hsa-miR-4723-3p, hsa-miR-4725-5p, hsa-miR-4739, hsa-miR-4753-5p, hsa-miR-4756-5p,
hsa-miR-4766-5p, hsa-miR-4768-3p, hsa-miR-4779, hsa-miR-4789-3p, hsa-miR-4795-5p, hsa-miR-485-5p, hsa-miR-5011-5p, hsa-miR-506-3p, hsa-miR-506-5p, hsa-miR-5092, hsa-miR-5093, hsa-miR-5194, hsa-miR-519d-5p, hsa-miR-548ae-3p, hsa-miR-548ah-3p, hsa-miR-548aj-3p, hsa-miR-548aj-5p, hsa-miR-548am-3p, hsa-miR-548aq-3p, hsa-miR-548aw, hsa-miR-548f-5p, hsa-miR-548g-5p, hsa-miR-548j-3p, hsa-miR-548x-3p, hsa-miR-548x-5p,
hsa-miR-5591-5p, hsa-miR-5694, hsa-miR-574-5p, hsa-miR-584-3p, hsa-miR-584-5p, hsa-miR-603, hsa-miR-6074, hsa-miR-6086, hsa-miR-6127, hsa-miR-6129, hsa-miR-6130, hsa-miR-6133, hsa-miR-6134, hsa-miR-615-3p, hsa-miR-615-5p, hsa-miR-625-5p, hsa-miR-6499-3p, hsa-miR-650, hsa-miR-6500-5p, hsa-miR-6507-5p, hsa-miR-651-3p, hsa-miR-6511a-5p, hsa-miR-6516-5p, hsa-miR-664b-5p, hsa-miR-665,
hsa-miR-6719-3p, hsa-miR-6726-5p, hsa-miR-6730-3p, hsa-miR-6731-5p, hsa-miR-6734-5p, hsa-miR-6738-5p, hsa-miR-6742-5p, hsa-miR-6745, hsa-miR-6746-5p, hsa-miR-6748-5p, hsa-miR-6754-5p, hsa-miR-6756-5p, hsa-miR-6764-5p, hsa-miR-6766-5p, hsa-miR-6768-3p, hsa-miR-6769b-3p, hsa-miR-6770-5p, hsa-miR-6772-3p, hsa-miR-6783-5p, hsa-miR-6794-5p, hsa-miR-6796-5p, hsa-miR-6798-5p, hsa-miR-6800-5p, hsa-miR-6802-5p, hsa-miR-6807-5p,
hsa-miR-6808-5p, hsa-miR-6810-5p, hsa-miR-6818-5p, hsa-miR-6822-3p, hsa-miR-6824-5p, hsa-miR-6830-5p, hsa-miR-6834-5p, hsa-miR-6844, hsa-miR-6845-3p, hsa-miR-6846-5p, hsa-miR-6848-5p, hsa-miR-6851-5p, hsa-miR-6856-3p, hsa-miR-6875-5p, hsa-miR-6884-5p, hsa-miR-6888-5p, hsa-miR-6893-5p, hsa-miR-7106-5p, hsa-miR-7110-3p, hsa-miR-7113-5p, hsa-miR-7160-5p, hsa-miR-765, hsa-miR-766-3p, hsa-miR-8065, hsa-miR-8085,
hsa-miR-8485, hsa-miR-920, hsa-miR-92a-2-5p, hsa-miR-92a-3p, hsa-miR-92b-3p, hsa-miR-93-5p, hsa-miR-939-5p, hsa-miR-940, hsa-miR-9500, hsa-miR-96-3p, hsa-miR-98-5p
